protein localization to prospore membrane
Candida albicans SC5314, Gene Ontology annotations

A process in which a protein is transported to, or maintained in, a location within a prospore membrane.

Identifier: GO:1902657
Synonyms: protein localisation in prospore membrane; protein localisation to prospore membrane; protein localization in prospore membrane
Parent terms: is a protein localization to membrane
Aspect: biological process
Evidence codes: IBA biological aspect of ancestor

Genes annotated directly (1):
- CAALFM_C604440CA (uncharacterized protein): involved in, IBA
